Organism: Rattus norvegicus
Source: Gene Ontology annotations
Aspect: biological process
Evidence codes: ISO sequence orthology

Genes annotated directly (1):
- Ptgs2 (prostaglandin-endoperoxide synthase 2): involved in, ISO

GO term: cellular response to non-ionic osmotic stress
Any process that results in a change in state or activity of a cell (in terms of movement, secretion, enzyme production, gene expression, etc.) as a result of a stimulus indicating an increase or decrease in the concentration of non-ionic solutes (e.g. mannitol, sorbitol) in the environment.
Identifier: GO:0071471
Parent terms: is a response to non-ionic osmotic stress; is a cellular response to osmotic stress
